Camsap3
Mus musculus, miEAA, NPInter mature

microRNAs (5):
mmu-miR-6367, mmu-miR-351-5p, mmu-miR-6394, mmu-miR-125a-3p, mmu-miR-125b-2-3p
